Disease: Tibial Fractures
Species: Mus musculus
Database: Rat Genome Database disease ontology annotations
Description: Fractures of the TIBIA.
Identifier: DOID:9001547
Synonyms: Segond Fracture; Tibial Fracture; Tillaux Fracture; Toddler's Fracture; Toddler Fracture; Toddlers Fracture
Parent terms: is a Bone Fractures; is a Leg Injuries
Child terms with annotated genes: spondylometaphyseal dysplasia corner fracture type (2)
Evidence codes: IMP mutant phenotype; ISO sequence orthology

Genes annotated directly (13):
- Bmp2 (bone morphogenetic protein 2): ISO PMID:16651391
- Bmp3 (bone morphogenetic protein 3): ISO PMID:16651391
- Bmp4 (bone morphogenetic protein 4): ISO PMID:16651391
- Bmp6 (bone morphogenetic protein 6): ISO PMID:23097200
- Bmp7 (bone morphogenetic protein 7): ISO PMID:16651391
- Casp1 (caspase 1): ISO PMID:19853379
- Il18 (interleukin 18): ISO PMID:19853379
- Pdgfb (platelet derived growth factor subunit B): treatment, ISO PMID:17676626
- Pgf (placental growth factor): IMP PMID:16614757
- Pth (parathyroid hormone): ISO PMID:23585311
- Tnfrsf11a (tumor necrosis factor receptor superfamily, member 11a, NFKB activator): ISO PMID:18592139
- Tnfrsf11b (tumor necrosis factor receptor superfamily, member 11b (osteoprotegerin)): ISO PMID:18592139
- Tnfsf11 (tumor necrosis factor (ligand) superfamily, member 11): ISO PMID:18592139

Further genes annotated to more specific terms (2):
Col2a1, Fn1
